Disease: Recurrent Staphylococcus aureus infections
Species: Homo sapiens
Database: DisGeNET, all sources
UMLS: C2673462
Class: Finding

Score 0.1 to 0.3 (11):
- CYBA (cytochrome b-245 alpha chain)
- CYBB (cytochrome b-245 beta chain)
- CIITA (class II major histocompatibility complex transactivator)
- NCF2 (neutrophil cytosolic factor 2)
- RFX5 (regulatory factor X5)
- RFXAP (regulatory factor X associated protein)
- STAT1 (signal transducer and activator of transcription 1)
- STAT3 (signal transducer and activator of transcription 3)
- RFXANK (regulatory factor X associated ankyrin containing protein)
- IL17RA (interleukin 17 receptor A)
- NCF1 (neutrophil cytosolic factor 1)
